Organism: Homo sapiens
Source: Enrichr library Jensen COMPARTMENTS
Set type: proteins located in a subcellular compartment
Resource: http://compartments.jensenlab.org/

Genes (62):
- ADAM17 (ADAM metallopeptidase domain 17)
- ALDOB (aldolase, fructose-bisphosphate B)
- BMP15 (bone morphogenetic protein 15)
- CFP (complement factor properdin)
- CSH1 (chorionic somatomammotropin hormone 1)
- CSH2 (chorionic somatomammotropin hormone 2)
- CTF1 (cardiotrophin 1)
- CUL5 (cullin 5)
- DGAT2 (diacylglycerol O-acyltransferase 2)
- EPOR (erythropoietin receptor)
- FCGRT (Fc gamma receptor and transporter)
- FOS (Fos proto-oncogene, AP-1 transcription factor subunit)
- FOXO3 (forkhead box O3)
- FTO (FTO alpha-ketoglutarate dependent dioxygenase)
- FXYD5 (FXYD domain containing ion transport regulator 5)
- GDF9 (growth differentiation factor 9)
- GH1 (growth hormone 1)
- GHR (growth hormone receptor)
- GPC3 (glypican 3)
- IGF1 (insulin like growth factor 1)
- IGF1R (insulin like growth factor 1 receptor)
- IGFBP1 (insulin like growth factor binding protein 1)
- IGFBP2 (insulin like growth factor binding protein 2)
- IGFBP3 (insulin like growth factor binding protein 3)
- IGFBP4 (insulin like growth factor binding protein 4)
- IGFBP5 (insulin like growth factor binding protein 5)
- IGFBP6 (insulin like growth factor binding protein 6)
- IL11 (interleukin 11)
- INS (insulin)
- JAK2 (Janus kinase 2)
- LEPROT (leptin receptor overlapping transcript)
- LEPROTL1 (leptin receptor overlapping transcript like 1)
- MDK (midkine)
- MGP (matrix Gla protein)
- MMUT (methylmalonyl-CoA mutase)
- MPL (MPL proto-oncogene, thrombopoietin receptor)
- MUSK (muscle associated receptor tyrosine kinase)
- MYH1 (myosin heavy chain 1)
- NDRG1 (N-myc downstream regulated 1)
- OMD (osteomodulin)
- ORM1 (orosomucoid 1)
- PCCB (propionyl-CoA carboxylase subunit beta)
- PER2 (period circadian regulator 2)
- PER3 (period circadian regulator 3)
- PRLR (prolactin receptor)
- RAB10 (RAB10, member RAS oncogene family)
- RAB13 (RAB13, member RAS oncogene family)
- RAB32 (RAB32, member RAS oncogene family)
- RDH11 (retinol dehydrogenase 11)
- RFXANK (regulatory factor X associated ankyrin containing protein)
- RNASE1 (ribonuclease A family member 1, pancreatic)
- RNF7 (ring finger protein 7)
- SLIT2 (slit guidance ligand 2)
- SLIT3 (slit guidance ligand 3)
- SOCS2 (suppressor of cytokine signaling 2)
- SOCS3 (suppressor of cytokine signaling 3)
- STAT5A (signal transducer and activator of transcription 5A)
- STAT5B (signal transducer and activator of transcription 5B)
- TNNI2 (troponin I2, fast skeletal type)
- TYK2 (tyrosine kinase 2)
- VIPR1 (vasoactive intestinal peptide receptor 1)
- ZP2 (zona pellucida glycoprotein 2)

Gene set: Growth hormone receptor complex
